# Cholesterol metabolism

Organism: Mus musculus
Source: miEAA, KEGG mature

microRNAs (81):
- mmu-miR-105
- mmu-miR-106a-5p
- mmu-miR-1195
- mmu-miR-122-5p
- mmu-miR-124-3p
- mmu-miR-129-5p
- mmu-miR-136-5p
- mmu-miR-142a-5p
- mmu-miR-144-3p
- mmu-miR-149-5p
- mmu-miR-15a-5p
- mmu-miR-17-5p
- mmu-miR-1894-5p
- mmu-miR-1896
- mmu-miR-1905
- mmu-miR-1938
- mmu-miR-1941-5p
- mmu-miR-19b-3p
- mmu-miR-201-5p
- mmu-miR-205-5p
- mmu-miR-207
- mmu-miR-20b-5p
- mmu-miR-223-3p
- mmu-miR-24-3p
- mmu-miR-26a-5p
- mmu-miR-291a-3p
- mmu-miR-294-3p
- mmu-miR-295-3p
- mmu-miR-297b-3p
- mmu-miR-29a-3p
- mmu-miR-301b-3p
- mmu-miR-302a-3p
- mmu-miR-302b-3p
- mmu-miR-302d-3p
- mmu-miR-3064-5p
- mmu-miR-3085-3p
- mmu-miR-3089-5p
- mmu-miR-3090-3p
- mmu-miR-3100-3p
- mmu-miR-3106-5p
- mmu-miR-3110-5p
- mmu-miR-324-3p
- mmu-miR-326-3p
- mmu-miR-329-3p
- mmu-miR-33-3p
- mmu-miR-33-5p
- mmu-miR-330-5p
- mmu-miR-340-3p
- mmu-miR-340-5p
- mmu-miR-342-3p
- mmu-miR-343
- mmu-miR-344d-3p
- mmu-miR-344e-3p
- mmu-miR-345-3p
- mmu-miR-34b-5p
- mmu-miR-362-3p
- mmu-miR-362-5p
- mmu-miR-377-3p
- mmu-miR-410-3p
- mmu-miR-425-5p
- mmu-miR-466a-3p
- mmu-miR-466d-3p
- mmu-miR-466e-3p
- mmu-miR-466i-3p
- mmu-miR-466n-3p
- mmu-miR-467b-5p
- mmu-miR-467g
- mmu-miR-5110
- mmu-miR-5125
- mmu-miR-542-3p
- mmu-miR-546
- mmu-miR-665-3p
- mmu-miR-669f-3p
- mmu-miR-669m-3p
- mmu-miR-706
- mmu-miR-712-5p
- mmu-miR-758-3p
- mmu-miR-7b-5p
- mmu-miR-804
- mmu-miR-9-5p
- mmu-miR-92a-3p
